Phenotype: Prostate cancer
Organism: Homo sapiens
Source: Human Phenotype Ontology gene annotations
A cancer of the prostate.
Identifier: HP:0012125
Synonyms: Prostatic cancer
Parent terms: is a Prostate neoplasm

Genes with this phenotype in their diseases (33):
- AAGAB (alpha and gamma adaptin binding protein): Punctate palmoplantar keratoderma type 1 (ORPHA:79501, very rare)
- AR (androgen receptor): Prostate Cancer, Hereditary, X-Linked 3 (OMIM:301120)
- ATM (ATM serine/threonine kinase): Hereditary breast and/or ovarian cancer syndrome (ORPHA:145, occasional)
- BARD1 (BRCA1 associated RING domain 1): Hereditary breast and/or ovarian cancer syndrome (ORPHA:145, occasional)
- BMPR1A (bone morphogenetic protein receptor type 1A): Hereditary mixed polyposis syndrome (ORPHA:157794, very rare)
- BRCA1 (BRCA1 DNA repair associated): Hereditary breast and/or ovarian cancer syndrome (ORPHA:145, occasional)
- BRCA2 (BRCA2 DNA repair associated): Hereditary breast and/or ovarian cancer syndrome (ORPHA:145, occasional); familial prostate carcinoma (OMIM:176807)
- BRIP1 (BRCA1 interacting DNA helicase 1): Hereditary breast and/or ovarian cancer syndrome (ORPHA:145, occasional)
- CDKN2A (cyclin dependent kinase inhibitor 2A): Li-Fraumeni syndrome (ORPHA:524, very rare)
- CHEK2 (checkpoint kinase 2): Hereditary breast and/or ovarian cancer syndrome (ORPHA:145, occasional); familial prostate carcinoma (OMIM:176807); Li-Fraumeni syndrome (ORPHA:524, very rare)
- COL14A1 (collagen type XIV alpha 1 chain): Punctate palmoplantar keratoderma type 1 (ORPHA:79501, very rare)
- EPHB2 (EPH receptor B2): Prostate Cancer/Brain Cancer Susceptibility (OMIM:603688)
- FOXE1 (forkhead box E1): Thyroid Cancer, Nonmedullary, 4 (OMIM:616534, 1/4)
- GREM1 (gremlin 1, DAN family BMP antagonist): Hereditary mixed polyposis syndrome (ORPHA:157794, very rare)
- KLF6 (KLF transcription factor 6): familial prostate carcinoma (OMIM:176807)
- MAD1L1 (mitotic arrest deficient 1 like 1): familial prostate carcinoma (OMIM:176807)
- MDM2 (MDM2 proto-oncogene): Li-Fraumeni syndrome (ORPHA:524, very rare)
- MRE11 (MRE11 double strand break repair nuclease): Hereditary breast and/or ovarian cancer syndrome (ORPHA:145, occasional)
- MXI1 (MAX interactor 1, dimerization protein): familial prostate carcinoma (OMIM:176807)
- NAB2 (NGFI-A binding protein 2): Solitary fibrous tumor (ORPHA:2126, very rare)
- NBN (nibrin): Hereditary breast and/or ovarian cancer syndrome (ORPHA:145, occasional)
- NTHL1 (nth like DNA glycosylase 1): familial adenomatous polyposis 3 (OMIM:616415, 1/4)
- PALB2 (partner and localizer of BRCA2): Hereditary breast and/or ovarian cancer syndrome (ORPHA:145, occasional)
- PTEN (phosphatase and tensin homolog): Hereditary breast and/or ovarian cancer syndrome (ORPHA:145, occasional); familial prostate carcinoma (OMIM:176807)
- RAD50 (RAD50 double strand break repair protein): Hereditary breast and/or ovarian cancer syndrome (ORPHA:145, occasional)
- RAD51 (RAD51 recombinase): Hereditary breast and/or ovarian cancer syndrome (ORPHA:145, occasional)
- RAD51C (RAD51 paralog C): Hereditary breast and/or ovarian cancer syndrome (ORPHA:145, occasional)
- RAD51D (RAD51 paralog D): Hereditary breast and/or ovarian cancer syndrome (ORPHA:145, occasional)
- RNASEL (ribonuclease L): prostate cancer, hereditary, 1 (OMIM:601518, 11/11)
- RNF43 (ring finger protein 43): Serrated polyposis syndrome (ORPHA:157798, very rare)
- STAT6 (signal transducer and activator of transcription 6): Solitary fibrous tumor (ORPHA:2126, very rare)
- TP53 (tumor protein p53): Hereditary breast and/or ovarian cancer syndrome (ORPHA:145, occasional); Li-Fraumeni syndrome (OMIM:151623); Li-Fraumeni syndrome (ORPHA:524, very rare)
- ZFHX3 (zinc finger homeobox 3): familial prostate carcinoma (OMIM:176807)
